Organism: Gallus gallus
Source: Gene Ontology annotations
Aspect: biological process
Evidence codes: IEA electronic annotation

Genes annotated directly (1):
- GDNF (glial cell derived neurotrophic factor): involved in, IEA

Further genes annotated to more specific terms (1):
- HAND2 (heart and neural crest derivatives expressed 2)

GO term: regulation of semaphorin-plexin signaling pathway
Any process that modulates the frequency, rate or extent of semaphorin-plexin signaling pathway.
Identifier: GO:2001260
Synonyms: regulation of semaphorin-plexin signalling pathway
Parent terms: is a regulation of signal transduction
Regulates: regulates semaphorin-plexin signaling pathway
Child terms with annotated genes: positive regulation of semaphorin-plexin signaling pathway (1)
